Human adenovirus 11+34 protein VI precursor (gene: L3)
Homo sapiens, Enrichr library Virus-Host PPI P-HIPSTer 2020

Set type: human proteins that interact, or are predicted to interact, with a virus or viral protein
Resource: http://phipster.org/

Genes (19):
ATM, BAG3, CTNNB1, GRB2, HSPA4, HSPA5, HSPA8, ITGA4, NPM1, SFN, SRC, STAT1, STAT3, YWHAB, YWHAE, YWHAG, YWHAH, YWHAQ, YWHAZ
